Organism: Aspergillus nidulans FGSC A4
Source: Gene Ontology annotations
Aspect: biological process
Evidence codes: IBA biological aspect of ancestor

Genes annotated directly: involved in, IBA (5):
- MAT2 (protein MAT2)
- ANIA_01962 (putative HMG box transcriptional regulator)
- ANIA_03549 (HMG-box domain-containing protein)
- ANIA_06508 (serine/threonine protein kinase gsk3)
- ANIA_02009 (protein rfeB)

Further genes annotated to more specific terms (29):
abaA, acnA, ANIA_00556, ANIA_00673, ANIA_01267, ANIA_01359, ANIA_01848, ANIA_02224, ANIA_02706, ANIA_02707, ANIA_03148, ANIA_03594, ANIA_04248, ANIA_04636, ANIA_04997, ANIA_05656, ANIA_08244, bimG, grrA, laeA, MAT1, mpkB, nudA, phiA, rsmA,
sar1, sur2, tcsA, tubB

GO term: cell differentiation
The cellular developmental process in which a relatively unspecialized cell, e.g. embryonic or regenerative cell, acquires specialized structural and/or functional features that characterize a specific cell. Differentiation includes the processes involved in commitment of a cell to a specific fate and its subsequent development to the mature state.
Identifier: GO:0030154
Parent terms: is a cellular developmental process
Child terms with annotated genes: cell development (30)
